# negative regulation of arginine catabolic process

Organism: Saccharomyces cerevisiae S288C
Source: Gene Ontology annotations
Aspect: biological process
Evidence codes: IMP mutant phenotype

Any process that stops, prevents or reduces the frequency, rate or extent of arginine catabolic process.

Genes annotated directly (1):
- MCM1 (transcription factor MCM1): involved in, IMP PMID:8455631

Identifier: GO:1900082
Synonyms: down regulation of arginine breakdown; down regulation of arginine catabolic process; down regulation of arginine catabolism; down regulation of arginine degradation; down-regulation of arginine breakdown; down-regulation of arginine catabolic process
Parent terms: is a negative regulation of amine catabolic process; is a negative regulation of amino acid metabolic process; is a negative regulation of small molecule metabolic process; is a regulation of arginine catabolic process
Regulates: negatively regulates L-arginine catabolic process
